Relations of Homo sapiens RIPPLY2 in curated interaction databases, through Pathway Commons

RIPPLY2 interacts with AVPI1 (IntAct/BioGRID) [PMID 32296183]; C3orf36 (IntAct/BioGRID) [PMID 32296183]; ELAVL4 (IntAct) [PMID 32814053]; EXOG (IntAct/BioGRID) [PMID 28514442, 33961781]; FERMT2 (IntAct/BioGRID) [PMID 28514442, 33961781]; GOLM1 (IntAct/BioGRID) [PMID 32296183]; HTT (IntAct) [PMID 32814053]; KASH5 (IntAct/BioGRID) [PMID 25416956, 27107012, 32296183]; NDUFB7 (IntAct/BioGRID) [PMID 32296183]; PBX2 (IntAct/BioGRID) [PMID 32296183]; PBX4 (IntAct/BioGRID) [PMID 32296183]; RBM23 (IntAct/BioGRID) [PMID 28514442, 33961781]; SPRED1 (IntAct) [PMID 32814053]; SYNE4 (IntAct/BioGRID) [PMID 25416956]; TFG (IntAct/BioGRID) [PMID 25416956]; TLE1 (IntAct/BioGRID) [PMID 28514442, 33961781]; TLE2 (IntAct/BioGRID) [PMID 28514442, 33961781]; TLE3 (IntAct/BioGRID) [PMID 28514442, 33961781]; TLE4 (IntAct/BioGRID) [PMID 28514442, 33961781]; TLE5 (IntAct/BioGRID) [PMID 28514442, 33961781]; TRIP6 (IntAct/BioGRID) [PMID 28514442, 33961781]; USP4 (IntAct/BioGRID) [PMID 28514442].